Organism: Homo sapiens
Source: Enrichr library UK Biobank GWAS v1
Set type: genes mapped to variants associated with a trait
Resource: https://www.ukbiobank.ac.uk/tag/gwas/

Genes (121):
- ACSL6 (acyl-CoA synthetase long chain family member 6)
- ADAD1 (adenosine deaminase domain containing 1)
- ADAMTSL3 (ADAMTS like 3)
- ADORA1 (adenosine A1 receptor)
- AFF3 (ALF transcription elongation factor 3)
- AHI1 (Abelson helper integration site 1)
- BACH2 (BACH transcriptional regulator 2)
- BLTP1 (bridge-like lipid transfer protein family member 1)
- BTN2A1 (butyrophilin subfamily 2 member A1)
- CARINH (colitis associated IRF1 antisense regulator of intestinal homeostasis)
- CARM1 (coactivator associated arginine methyltransferase 1)
- CD247 (CD247 molecule)
- CDC42SE2 (CDC42 small effector 2)
- CELF2 (CUGBP Elav-like family member 2)
- CLEC16A (C-type lectin domain containing 16A)
- CXCR5 (C-X-C motif chemokine receptor 5)
- D2HGDH (D-2-hydroxyglutarate dehydrogenase)
- EEFSEC (eukaryotic elongation factor, selenocysteine-tRNA specific)
- EMSY (EMSY transcriptional repressor, BRCA2 interacting)
- ERBB3 (erb-b2 receptor tyrosine kinase 3)
- FAM3A (FAM3 metabolism regulating signaling molecule A)
- FBXL20 (F-box and leucine rich repeat protein 20)
- FLOT1 (flotillin 1)
- FOXA3 (forkhead box A3)
- GABBR1 (gamma-aminobutyric acid type B receptor subunit 1)
- GATA3 (GATA binding protein 3)
- GJA1 (gap junction protein alpha 1)
- GLB1 (galactosidase beta 1)
- GLIS3 (GLIS family zinc finger 3)
- GNA15 (G protein subunit alpha 15)
- GSDMB (gasdermin B)
- H2BC11 (H2B clustered histone 11)
- H2BC17 (H2B clustered histone 17)
- HINT1 (histidine triad nucleotide binding protein 1)
- HLA-B (major histocompatibility complex, class I, B)
- HLA-DQA1 (major histocompatibility complex, class II, DQ alpha 1)
- HLA-DQB1 (major histocompatibility complex, class II, DQ beta 1)
- HRNR (hornerin)
- ID2 (inhibitor of DNA binding 2)
- IL13 (interleukin 13)
- IL21 (interleukin 21)
- IL2RA (interleukin 2 receptor subunit alpha)
- IL33 (interleukin 33)
- IL33R (interleukin 33 receptor)
- IL4R (interleukin 4 receptor)
- IL6 (interleukin 6)
- IL7R (interleukin 7 receptor)
- IP6K3 (inositol hexakisphosphate kinase 3)
- IRF4 (interferon regulatory factor 4)
- ITGB8 (integrin subunit beta 8)
- ITK (IL2 inducible T cell kinase)
- JAZF1 (JAZF zinc finger 1)
- KIF11 (kinesin family member 11)
- KLF12 (KLF transcription factor 12)
- LCE1C (late cornified envelope 1C)
- LCE1D (late cornified envelope 1D)
- LPP (LIM domain containing preferred translocation partner in lipoma)
- MAP2K4 (mitogen-activated protein kinase kinase 4)
- MAP4K4 (mitogen-activated protein kinase kinase kinase kinase 4)
- MUC2 (mucin 2, oligomeric mucus/gel-forming)
- MYRF (myelin regulatory factor)
- NDFIP1 (Nedd4 family interacting protein 1)
- NRROS (negative regulator of reactive oxygen species)
- OR2H2 (olfactory receptor family 2 subfamily H member 2)
- OTULINL (OTU deubiquitinase with linear linkage specificity like)
- OVOL1 (ovo like transcriptional repressor 1)
- PEX14 (peroxisomal biogenesis factor 14)
- PHB1 (prohibitin 1)
- PHF5A (PHD finger protein 5A)
- PLXNC1 (plexin C1)
- PRKCQ (protein kinase C theta)
- PRR5L (proline rich 5 like)
- PTCD2 (pentatricopeptide repeat domain 2)
- PTP4A1 (protein tyrosine phosphatase 4A1)
- PTPRC (protein tyrosine phosphatase receptor type C)
- PTPRK (protein tyrosine phosphatase receptor type K)
- RAB5B (RAB5B, member RAS oncogene family)
- RAD50 (RAD50 double strand break repair protein)
- RAD51B (RAD51 paralog B)
- RBM15B (RNA binding motif protein 15B)
- RERE (arginine-glutamic acid dipeptide repeats)
- RIC1 (RIC1 partner of RAB6A GEF complex)
- RING1 (ring finger protein 1)
- RORA (RAR related orphan receptor A)
- RUNX1 (RUNX family transcription factor 1)
- SCAND3 (SCAN domain containing 3)
- SEMA3F (semaphorin 3F)
- SERPINB7 (serpin family B member 7)
- SH3GL2 (SH3 domain containing GRB2 like 2, endophilin A1)
- SHARPIN (SHANK associated RH domain interactor)
- SIK2 (salt inducible kinase 2)
- SLC7A10 (solute carrier family 7 member 10)
- SMAD3 (SMAD family member 3)
- SMARCE1 (SWI/SNF related BAF chromatin remodeling complex subunit E1)
- SPATA32 (spermatogenesis associated 32)
- SPPL3 (signal peptide peptidase like 3)
- SRGAP2 (SLIT-ROBO Rho GTPase activating protein 2)
- STAT5A (signal transducer and activator of transcription 5A)
- STAT5B (signal transducer and activator of transcription 5B)
- STAT6 (signal transducer and activator of transcription 6)
- SUOX (sulfite oxidase)
- TBL1XR1 (TBL1X/Y related 1)
- TCP11 (t-complex 11)
- TESPA1 (thymocyte expressed, positive selection associated 1)
- TGFBR1 (transforming growth factor beta receptor 1)
- TLR1 (toll like receptor 1)
- TMEM232 (transmembrane protein 232)
- TNFRSF8 (TNF receptor superfamily member 8)
- TNFSF4 (TNF superfamily member 4)
- TNXB (tenascin XB)
- TRAF3 (TNF receptor associated factor 3)
- TRIM26 (tripartite motif containing 26)
- TRIM31 (tripartite motif containing 31)
- TSLP (thymic stromal lymphopoietin)
- TSPAN8 (tetraspanin 8)
- TUBB (tubulin beta class I)
- UBAC2 (UBA domain containing 2)
- ZBTB10 (zinc finger and BTB domain containing 10)
- ZDHHC12 (zDHHC palmitoyltransferase 12)
- ZFP36L1 (ZFP36 like 1 zinc finger CCCH-type)
- ZNF652 (zinc finger protein 652)

Gene list: Doctor diagnosed asthma 6152 8
